TORC2 complex disassembly
Gallus gallus, Gene Ontology annotations

The disaggregation of a TORC2 complex into its constituent components.

Identifier: GO:1905670
Synonyms: rapamycin and nutrient-insensitive TOR complex disassembly; TOR complex 2 disassembly; TORC 2 complex disassembly; TORC2 disassembly
Parent terms: is a protein-containing complex disassembly
Aspect: biological process
Evidence codes: IEA electronic annotation

Genes annotated directly (1):
- TRAF2 (TNF receptor associated factor 2): involved in, IEA
